# Charcot-Marie-Tooth Disease, Type Ia (disorder)

Organism: Homo sapiens
Source: DisGeNET, all sources
Class: Disease or Syndrome

Score 0.3 or more (8):
PMP22, MPZ, HOXD10, FIG4, MORC2, TRPV4, LRSAM1, SLC25A46

Score 0.1 to 0.3 (5):
LITAF, SIPA1L2, DSCAM, AFG2A, LINC00243

Score below 0.1, mostly text-mined (29):
PXMP2, LOC105943586, GJB1, NTF3, MFN2, KIF1B, APP, CANX, CNTF, COX10, ERBB2, ERBB3, NRG1, HSPA4, MAG, NEFL, NGFR, PRNP, RNMT, NDRG1, RAI1, RER1, MLXIP, MYLIP, CHCHD2,
CADM4, MARCHF8, MIR149, MIR381

UMLS: C0270911
